Gene set: CCDC86
Species: Homo sapiens
Database: Enrichr library huMAP
Set type: proteins that physically interact with the named protein or belong to its complex
Resource: http://proteincomplexes.org/

Genes (73):
BOP1 BRIX1 CCDC137 DDX18 DDX21 DDX24 DDX27 DDX31 DDX56 DHX30 DHX57 DKC1 EBNA1BP2 FTSJ3 GLYR1 GNL3 GTPBP4 GZF1 KRI1 LARP1 LARP7 LIN28B LLPH LYAR MRPS22
MRPS26 MRTO4 MYBBP1A NIFK NIP7 NKRF NOC3L NOL12 NOP16 NOP53 NOP56 NSA2 NSD2 PES1 POP1 PURA RBM19 RBM28 RBM34 REXO4 RPF2 RPL15 RPL17 RPL26 RPL36A
RPL7L1 RPS13 RPS24 RPS5 RRP1B RRP8 RRP9 RRS1 RSL1D1 SPOUT1 SRP72 SURF6 TENT4B TSR1 TTF1 WDR12 YTHDC2 ZC3H8 ZC3HAV1 ZCCHC9 ZNF512 ZNF629 ZNF771
